scarring
Homo sapiens, Harmonizome dataset HPO Gene-Disease Associations

Link: http://compbio.charite.de/hpoweb/showterm?id=HP:0100699
Set type: phenotype
Association: gene-phenotype associations by mapping disease genes to disease phenotypes
Measurement: association by data aggregation

Genes (113):
- CREBBP (CREB binding lysine acetyltransferase)
- OFD1 (OFD1 centriole and centriolar satellite protein)
- SAT1 (spermidine/spermine N1-acetyltransferase 1)
- PRDM5 (PR/SET domain 5)
- LAMC2 (laminin subunit gamma 2)
- PRPF31 (pre-mRNA processing factor 31)
- COL3A1 (collagen type III alpha 1 chain)
- CNGB1 (cyclic nucleotide gated channel subunit beta 1)
- PRPF4 (pre-mRNA splicing tri-snRNP complex factor PRPF4)
- TGFBR2 (transforming growth factor beta receptor 2)
- COL1A2 (collagen type I alpha 2 chain)
- COL5A2 (collagen type V alpha 2 chain)
- LAMA3 (laminin subunit alpha 3)
- CRX (cone-rod homeobox)
- CHST14 (carbohydrate sulfotransferase 14)
- ARL6 (ARF like GTPase 6)
- BEST1 (bestrophin 1)
- PDE6G (phosphodiesterase 6G)
- LAMB3 (laminin subunit beta 3)
- CFAP418 (cilia and flagella associated protein 418)
- LRAT (lecithin retinol acyltransferase)
- CLRN1 (clarin 1)
- RPGR (retinitis pigmentosa GTPase regulator)
- LEMD3 (LEM domain containing 3)
- IMPG2 (interphotoreceptor matrix proteoglycan 2)
- NRL (neural retina leucine zipper)
- EYS (EGF-like photoreceptor maintenance factor)
- KRT5 (keratin 5)
- SEMA4A (semaphorin 4A)
- ROM1 (retinal outer segment membrane protein 1)
- SH3BP2 (SH3 domain binding protein 2)
- ADAMTS2 (ADAM metallopeptidase with thrombospondin type 1 motif 2)
- PDE6B (phosphodiesterase 6B)
- FAM161A (FAM161 centrosomal protein A)
- PLEC (plectin)
- CERKL (CERK like autophagy regulator)
- IKBKG (inhibitor of nuclear factor kappa B kinase regulatory subunit gamma)
- GJB2 (gap junction protein beta 2)
- PRPH2 (peripherin 2)
- PRPF3 (pre-mRNA processing factor 3)
- TUB (TUB bipartite transcription factor)
- DST (dystonin)
- TGFBR1 (transforming growth factor beta receptor 1)
- PRPF8 (pre-mRNA processing factor 8)
- CRB1 (crumbs cell polarity complex component 1)
- PRPF6 (pre-mRNA processing factor 6)
- NCSTN (nicastrin)
- FSCN2 (fascin actin-bundling protein 2, retinal)
- TFAP2A (transcription factor AP-2 alpha)
- ITGA6 (integrin subunit alpha 6)
- RHO (rhodopsin)
- HFE (homeostatic iron regulator)
- RBP3 (retinol binding protein 3)
- IMPDH1 (inosine monophosphate dehydrogenase 1)
- USH2A (usherin)
- RGR (retinal G protein coupled receptor)
- TTC8 (tetratricopeptide repeat domain 8)
- ABCA4 (ATP binding cassette subfamily A member 4)
- ATP7A (ATPase copper transporting alpha)
- PDE6A (phosphodiesterase 6A)
- KIZ (kizuna centrosomal protein)
- B3GALT6 (beta-1,3-galactosyltransferase 6)
- KLHL7 (kelch like family member 7)
- CA4 (carbonic anhydrase 4)
- UROS (uroporphyrinogen III synthase)
- RLBP1 (retinaldehyde binding protein 1)
- RP2 (RP2 activator of ARL3 GTPase)
- MAK (male germ cell associated kinase)
- COL5A1 (collagen type V alpha 1 chain)
- ECM1 (extracellular matrix protein 1)
- GUCA1B (guanylate cyclase activator 1B)
- SPATA7 (spermatogenesis associated 7)
- MBTPS2 (membrane bound transcription factor peptidase, site 2)
- TGFBI (transforming growth factor beta induced)
- RPE65 (retinoid isomerohydrolase RPE65)
- TOPORS (TOP1 binding arginine/serine rich protein, E3 ubiquitin ligase)
- RP1 (RP1 axonemal microtubule associated)
- ITGB4 (integrin subunit beta 4)
- KRT14 (keratin 14)
- RP9 (RP9 pre-mRNA splicing factor)
- COL1A1 (collagen type I alpha 1 chain)
- ZNF513 (zinc finger protein 513)
- SAG (S-antigen visual arrestin)
- SNRNP200 (small nuclear ribonucleoprotein U5 subunit 200)
- SLC7A14 (solute carrier family 7 member 14)
- PROM1 (prominin 1)
- MMP1 (matrix metallopeptidase 1)
- ARL2BP (ARF like GTPase 2 binding protein)
- PCARE (photoreceptor cilium actin regulator)
- FERMT1 (FERM domain containing kindlin 1)
- TULP1 (TUB like protein 1)
- UROD (uroporphyrinogen decarboxylase)
- OCRL (OCRL inositol polyphosphate-5-phosphatase)
- ZNF469 (zinc finger protein 469)
- PRCD (photoreceptor disc component)
- APC (APC regulator of Wnt signaling pathway)
- MERTK (MER proto-oncogene, tyrosine kinase)
- RDH12 (retinol dehydrogenase 12)
- TNXB (tenascin XB)
- CNGA1 (cyclic nucleotide gated channel subunit alpha 1)
- NTRK1 (neurotrophic receptor tyrosine kinase 1)
- CDHR1 (cadherin related family member 1)
- ERCC6 (ERCC excision repair 6, chromatin remodeling factor)
- PLOD1 (procollagen-lysine,2-oxoglutarate 5-dioxygenase 1)
- DHDDS (dehydrodolichyl diphosphate synthase subunit)
- NEK2 (NIMA related kinase 2)
- IDH3B (isocitrate dehydrogenase (NAD(+)) 3 non-catalytic subunit beta)
- ERCC8 (ERCC excision repair 8, CSA ubiquitin ligase complex subunit)
- NR2E3 (nuclear receptor subfamily 2 group E member 3)
- B4GALT7 (beta-1,4-galactosyltransferase 7)
- COL7A1 (collagen type VII alpha 1 chain)
- ZMPSTE24 (zinc metallopeptidase STE24)
- SLC39A13 (solute carrier family 39 member 13)
